Organism: Mus musculus
Source: CellMarker 2.0
Tissue: Pancreatic islet
Condition: normal

Marker genes (1):
- Ppbp (pro-platelet basic protein): experiment (PMID 31740819)

Cell type: Megakaryocyte, Pancreatic islet
Cell Ontology: CL:0000556
Papers: Fast, sensitive, and accurate integration of single cell data with Harmony. Nature methods 2019 (PMID 31740819)
